lch1 neuron
Drosophila melanogaster, FlyBase phenotype annotations (phenotypic class, or the anatomical structure affected)

Sensory neuron that innervates the monoscolopidial chordotonal organ lch1 of the lateral cluster in a larval segment.

Identifier: FBbt:00100032
Parent terms: is a larval segmental nerve sensory neuron
Child terms with annotated genes: abdominal lch1 neuron (3)

Genes whose perturbation gives this phenotype (3):
- dap (dacapo): dap<4> PMID:20346138
- PlexB (Plexin B): PlexB<KG00878> PMID:17109838
- Sema2a (Semaphorin 2a): Sema2a<03474> PMID:17109838; Sema2a<ex59> PMID:17109838; Sema2a<03021> PMID:17109838

Further genes annotated to more specific terms (3):
cato NetA stl
